phytanic acid degradation pathway
Homo sapiens, Rat Genome Database Pathway Ontology annotations

Those metabolic reactions involved in the oxidation of phytanic acid, a branched chain fatty acid. Phytanic acid alpha-oxidation in the peroxisome results in pristanic acid, which can then follow a beta degradation pathway.

Identifier: PW:0002564
Parent terms: is a fatty acid alpha degradation pathway
Evidence codes: EXP inferred from experiment

Genes annotated directly: EXP from SMPDB (6):
PHYH ALDH3A2 SLC27A2 ABCD2 HACL1 ABCD1
